Protein Deacylation (GO:0035601)
Homo sapiens, Enrichr library GO Biological Process 2026

Set type: genes annotated to a Gene Ontology biological process
Resource: http://www.geneontology.org/

Genes (16):
- SIRT2 (sirtuin 2)
- HDAC3 (histone deacetylase 3)
- NOTUM (notum, palmitoleoyl-protein carboxylesterase)
- PPT1 (palmitoyl-protein thioesterase 1)
- ABHD17A (abhydrolase domain containing 17A, depalmitoylase)
- ABHD17B (abhydrolase domain containing 17B, depalmitoylase)
- SIRT1 (sirtuin 1)
- HDAC7 (histone deacetylase 7)
- SIRT7 (sirtuin 7)
- SIRT3 (sirtuin 3)
- SIRT6 (sirtuin 6)
- ABHD17C (abhydrolase domain containing 17C, depalmitoylase)
- ABHD10 (abhydrolase domain containing 10, depalmitoylase)
- LYPLA1 (lysophospholipase 1)
- HDAC6 (histone deacetylase 6)
- SIRT5 (sirtuin 5)
